Organism: Gallus gallus
Source: Gene Ontology annotations
Aspect: biological process
Evidence codes: IBA biological aspect of ancestor; IEA electronic annotation; ISS sequence or structural similarity

Genes annotated directly (6):
- CDS1: involved in, ISS; IBA; IEA
- CDS2: involved in, IBA; IEA
- GPAM (glycerol-3-phosphate acyltransferase, mitochondrial): involved in, IEA
- GPAT3 (glycerol-3-phosphate acyltransferase 3): involved in, IEA
- LCLAT1 (lysocardiolipin acyltransferase 1): involved in, IEA
- TAMM41 (TAM41 mitochondrial translocator assembly and maintenance homolog): involved in, IBA; IEA

GO term: CDP-diacylglycerol biosynthetic process
The chemical reactions and pathways resulting in the formation of CDP-diacylglycerol, CDP-1,2-diacylglycerol, a substance composed of diacylglycerol in glycosidic linkage with cytidine diphosphate.
Identifier: GO:0016024
Synonyms: CDP-diacylglycerol anabolism; CDP-diacylglycerol biosynthesis; CDP-diacylglycerol formation; CDP-diacylglycerol synthesis
Parent terms: is a CDP-diacylglycerol metabolic process; is a glycerophospholipid biosynthetic process
